Set: MP_INCREASED_BONE_MINERAL_DENSITY_OF_FEMUR
Species: Mus musculus
Database: MSigDB 2026.2.Mm, Mammalian Phenotype Ontology
Description: elevation in the quantitative measurement value of mineral content of bone in the long bone of the thigh
Exact source: MP:0020011

Members (17):
Ager, Bmp3, Cnmd, Cxxc5, Grem2, Idua, Khdrbs1, Mstn, Nbr1, Nos2, Ostf1, Siglec15, Smurf1, Sost, Sqstm1, Tm4sf19, Tyrobp
